negative regulation of cellular catabolic process (GO:0031330)
Caenorhabditis elegans, WormEnrichr library GO Biological Process AutoRIF Predicted zscore

Set type: genes predicted for the term from their co-expression with genes already linked to it

Genes (200):
unc-13, unc-26, lin-59, ptp-1, dyn-1, tol-1, rgs-6, B0198.3, dmsr-8, glr-5, ctbp-1, bam-2, dgk-5, inx-1, gar-2, dip-2, F28E10.1, aex-3, DH11.5, F54G2.1, gbb-1, trp-2, wdfy-3, olrn-1, jac-1,
ptl-1, nrx-1, nep-26, cab-1, trk-1, frm-3, lin-14, F33G12.6, cha-1, F54E4.3, snt-4, pdfr-1, mig-38, Y64G10A.7, che-12, T28D6.5, sul-2, unc-16, tpa-1, K09F5.6, cpna-5, hif-1, cah-6, mfsd-6, mpz-1,
ccb-1, pde-3, frm-8, nep-11, tbc-16, spc-1, W05H12.1, zag-1, rhgf-1, nhl-3, nhr-1, F26F12.3, zfp-1, kcnl-1, daf-19, egl-30, sup-37, dgk-3, jph-1, unc-2, zfh-2, unc-18, cla-1, dop-5, gar-3,
tag-180, sad-1, glc-3, unc-79, rbf-1, unc-70, unc-41, anoh-2, slo-1, ckr-2, Y43F8C.3, cfi-1, T13H5.1, C35E7.4, C03H5.6, sipa-1, syg-1, mapk-15, ilcr-1, ckk-1, qui-1, unc-80, unc-14, unc-7, jip-1,
nlr-1, unc-73, T28D6.4, rimb-1, Y67D8C.9, acy-1, rgs-1, lad-2, madd-2, F10E7.9, K05F1.6, cdka-1, dop-2, plc-1, pde-1, arcp-1, madd-4, sma-9, cls-3, arrd-6, Y73F8A.5, unc-103, ZK265.7, unc-10, magi-1,
unc-36, vab-3, clh-2, abts-3, rga-6, grk-1, W03G11.4, ldb-1, dpy-21, lgc-39, hlh-30, seb-3, nep-21, let-526, gpa-7, nca-2, dgk-1, nrsn-1, bug-1, twk-2, prhg-1, R04E5.8, dep-1, mgl-3, dsh-1,
amt-3, gogo-1, unc-1, F32B5.7, ceh-6, pll-1, sol-1, pghm-1, che-3, W06H8.6, syd-1, tyra-3, avr-14, unc-44, clip-1, ptp-3, ubc-17, miz-1, sulp-1, ddr-2, marc-5, rig-3, M03C11.1, fmil-1, unc-31,
cest-19, unc-77, H10E21.5, F57A8.1, rpm-1, H01G02.3, Y97E10AR.1, C29H12.6, Y54G2A.26, M02E1.1, unc-104, tbc-8, plx-2, pitp-1, pac-1, unc-9, daf-5, gpcp-1, ncx-4, egl-2, jnk-1, ZK287.1, ida-1, max-1, acy-2
